# peroxisomal membrane

Organism: Mus musculus
Source: Gene Ontology annotations
Aspect: cellular component
Evidence codes: EXP inferred from experiment; IBA biological aspect of ancestor; IDA direct assay; IEA electronic annotation; IGI genetic interaction; IMP mutant phenotype; ISO sequence orthology; ISS sequence or structural similarity; TAS traceable author statement

The lipid bilayer surrounding a peroxisome.

Genes annotated directly (52):
- Abcd1 (ATP-binding cassette, sub-family D member 1): is active in, IGI with Abcd2 PMID:16223892; IMP PMID:35681537; IBA | located in, IDA PMID:14561759; ISS; IEA; ISO
- Abcd2 (ATP-binding cassette, sub-family D member 2): is active in, IDA PMID:8577752; IBA | located in, IEA; ISO
- Abcd3 (ATP-binding cassette, sub-family D member 3): is active in, IBA | located in, IDA PMID:12915479; ISS; IEA; ISO
- Abcd4 (ATP-binding cassette, sub-family D member 4): is active in, IBA
- Acbd5 (acyl-Coenzyme A binding domain containing 5): located in, IEA
- Acox1 (acyl-Coenzyme A oxidase 1, palmitoyl): located in, IDA PMID:12915479
- Acsl1 (acyl-CoA synthetase long-chain family member 1): located in, IEA; ISO
- Acsl3 (acyl-CoA synthetase long-chain family member 3): located in, IEA
- Acsl6 (acyl-CoA synthetase long-chain family member 6): located in, IEA
- Agps (alkylglycerone phosphate synthase): located in, ISS; IEA
- Aldh3a2 (aldehyde dehydrogenase family 3, subfamily A2): located in, IDA PMID:17510064
- Atad1 (ATPase family, AAA domain containing 1): located in, EXP PMID:17768142; ISS; IEA; ISO
- Cat (catalase): located in, IDA PMID:12915479
- Dhrs7b (dehydrogenase/reductase 7B): is active in, IDA PMID:22863804 | located in, EXP PMID:28930673; IEA
- Far1 (fatty acyl CoA reductase 1): is active in, IBA | located in, EXP PMID:15220348; ISS; IEA; ISO
- Far2 (fatty acyl CoA reductase 2): is active in, IBA | located in, ISS; IEA; ISO
- Fis1 (fission, mitochondrial 1): is active in, IBA | located in, ISS; IEA; ISO
- Fndc5 (fibronectin type III domain containing 5): located in, EXP PMID:12112469; IEA
- Gnpat (glyceronephosphate O-acyltransferase): is active in, IBA | located in, EXP PMID:10456321; IEA; ISO
- Hmgcr (3-hydroxy-3-methylglutaryl-Coenzyme A reductase): is active in, IBA | located in, ISS; IEA; ISO
- Mpv17l (Mpv17 transgene, kidney disease mutant-like): located in, EXP PMID:12471025; IEA; ISO
- Nbr1 (NBR1, autophagy cargo receptor): located in, TAS; IEA
- Pecr (peroxisomal trans-2-enoyl-CoA reductase): located in, ISS PMID:10811639
- Pex1 (peroxisomal biogenesis factor 1): is active in, ISS; IBA; ISO | located in, ISS; IEA; ISO
- Pex10 (peroxisomal biogenesis factor 10): is active in, IBA; IEA; ISO | located in, IEA; ISS; ISO
- Pex11a (peroxisomal biogenesis factor 11 alpha): is active in, IBA | located in, TAS; IEA; ISS; ISO
- Pex11b (peroxisomal biogenesis factor 11 beta): is active in, IBA | located in, IEA; ISS; ISO
- Pex11g (peroxisomal biogenesis factor 11 gamma): is active in, IBA | located in, IEA; ISS; ISO
- Pex12 (peroxisomal biogenesis factor 12): is active in, IBA; ISO | located in, IEA; ISS; ISO
- Pex13 (peroxisomal biogenesis factor 13): is active in, IBA; ISO | located in, IDA (part of fibroblast) PMID:16449325; IDA (part of liver) PMID:16449325; ISO; ISS; 1 more
- Pex14 (peroxisomal biogenesis factor 14): is active in, IBA; ISO | located in, EXP PMID:12488033; IDA (part of fibroblast) PMID:16449325; IDA (part of liver) PMID:16449325; IEA; 1 more
- Pex16 (peroxisomal biogenesis factor 16): is active in, IBA | located in, IDA PMID:14561759; ISO; ISS; IEA
- Pex19 (peroxisomal biogenesis factor 19): is active in, IBA | located in, IEA; ISO
- Pex2 (peroxisomal biogenesis factor 2): is active in, IBA; ISO | located in, IEA; ISS; ISO
- Pex26 (peroxisomal biogenesis factor 26): is active in, ISS; IEA; ISO | located in, IEA; ISS; ISO
- Pex3 (peroxisomal biogenesis factor 3): is active in, IBA | located in, IEA; ISS; ISO
- Pex5 (peroxisomal biogenesis factor 5): is active in, IBA | located in, ISO
- Pex5l (peroxisomal biogenesis factor 5-like): is active in, IBA
- Pex6 (peroxisomal biogenesis factor 6): is active in, ISS; IBA; IEA; ISO | located in, ISS; IEA; ISO
- Pjvk (pejvakin): located in, IDA PMID:26544938; IEA
- Plaat3 (phospholipase A and acyltransferase 3): located in, EXP PMID:22134920; IEA
- Pnpla8 (patatin-like phospholipase domain containing 8): located in, EXP PMID:17213206; ISS; IEA; ISO
- Pxmp2 (peroxisomal membrane protein 2): is active in, IBA | located in, TAS; IEA; ISO
- Pxmp4 (peroxisomal membrane protein 4): is active in, IBA | located in, IEA; ISO
- Rab8b (RAB8B, member RAS oncogene family): located in, IEA; ISO
- Slc22a21 (solute carrier family 22 (organic cation transporter), member 21): located in, IDA PMID:16288981; IEA
- Slc25a17 (solute carrier family 25 (mitochondrial carrier, peroxisomal membrane protein), member 17): is active in, IBA | located in, IDA PMID:9874197; ISS; IEA; ISO
- Slc27a2 (solute carrier family 27 (fatty acid transporter), member 2): is active in, IBA | located in, IEA; ISO; ISS PMID:10198260
- Syt7 (synaptotagmin VII): located in, EXP PMID:25860611; IEA
- Tmem135 (transmembrane protein 135): is active in, IMP PMID:36599953 | located in, IEA
- Tmem35a (transmembrane protein 35A): located in, EXP PMID:17768142; IEA
- Trim37 (tripartite motif-containing 37): is active in, ISS; IBA; IEA; ISO | located in, ISS; IEA; ISO

Genes annotated directly: located in, ISO (7):
- Arf1 (ARF GTPase 1)
- Cav1 (caveolin 1, caveolae protein)
- Decr2 (2-4-dienoyl-Coenzyme A reductase 2, peroxisomal)
- Dhrs4 (dehydrogenase/reductase 4)
- Marchf5 (membrane associated ring-CH-type finger 5)
- Mavs (mitochondrial antiviral signaling protein)
- Mgst1 (microsomal glutathione S-transferase 1)

Identifier: GO:0005778
Synonyms: peroxisome membrane
Parent terms: is a microbody membrane; part of peroxisome
